Organism: Homo sapiens
Source: GTRD 20.06 (part 3 of 3)
Method: at least one ChIP-seq meta-cluster of the factor in the promoter, -1000 to +100 bp from the transcription start site

Bound genes, continued:
PABIR3, PABPC4, PACRG, PACS2, PACSIN3, PAFAH2, PAIP2, PAIP2B, PAK4, PALLD, PALM, PALM2, PAM, PANK1, PANK1-AS1, PANK2, PANK3, PANO1, PANX1, PAPLN, PAPOLG, PAPSS2, PARK7, PARL, PARP1,
PARP10, PARP2, PARP3, PARPBP, PARS2, PASK, PATL1, PATL1-DT, PATL2, PAX8-AS1, PAXBP1, PAXBP1-AS1, PAXIP1, PBRM1, PBX1, PCBD1, PCBP1-AS1, PCBP2, PCBP4, PCCA, PCDH1, PCDH9, PCDHB13, PCED1A, PCF11,
PCGF3, PCGF3-AS1, PCID2, PCIF1, PCLAF, PCM1, PCNA, PCNP, PCNT, PCOLCE, PCSK7, PCYT1A, PDAP1, PDCD10, PDCD11, PDCD1LG2, PDCD6, PDCD6IP, PDCD7, PDCL, PDCL3, PDE11A, PDE2A, PDE2A-AS1, PDE4A,
PDE4B, PDE4C, PDE4DIPP6, PDF, PDGFA, PDGFB, PDGFC, PDGFD, PDHA1, PDHB, PDHX, PDIA4, PDIA6, PDK2, PDLIM4, PDP1, PDS5A, PDSS2, PDXDC1, PDXK, PDZD8, PDZPH1P, PEAK1, PELI1, PER1,
PET100, PET117, PEX1, PEX11A, PEX11B, PEX19, PEX2, PEX3, PEX39, PEX5, PEX6, PFAS, PFDN2, PFDN4, PFKFB3, PFKFB3-AS1, PFKFB4, PFKL, PFKM, PFN1, PFN4, PGAM1, PGAP3, PGAP4, PGAP6,
PGBD1, PGCKA1, PGD, PGGT1B, PGP, PGPEP1, PHACTR4, PHAX, PHC2, PHETA1, PHF13, PHF19, PHF21A, PHF3, PHIP, PHKA2, PHLDA1, PHLDA2, PHLDA3, PHLDB1, PHOSPHO2, PHPT1, PHYH, PHYHIP, PI4KB,
PICALM, PIERCE1, PIERCE2, PIEZO1, PIGC, PIGG, PIGK, PIGL, PIGO, PIGT, PIGU, PIGW, PIGX, PIGZ, PIH1D1, PIH1D2, PIK3C2A, PIK3CA, PIK3CA-DT, PIK3IP1, PIK3R1, PIK3R2, PIK3R3, PIKFYVE, PIM1,
PIM2, PIM3, PIP5K1A, PIP5K1C, PIP5KL1, PITPNA-AS1, PITPNC1, PITPNM1, PITPNM3, PITRM1, PITX1, PITX1-AS1, PIWIL2, PIWIL4, PKM, PKMYT1, PKN2, PKNOX1, PKP3, PLA2G4E-AS1, PLA2G6, PLAAT5, PLAC8, PLAC9, PLAT,
PLAU, PLAUR, PLCB3, PLCD1, PLCG1, PLCXD2, PLD1, PLD6, PLEC, PLEK2, PLEKHA7, PLEKHA8, PLEKHB2, PLEKHG2, PLEKHG3, PLEKHG4, PLEKHH2, PLEKHJ1, PLEKHM1, PLEKHO2, PLIN2, PLK2, PLK3, PLOD2, PLPBP,
PLS3, PLXNA2, PLXNA4, PLXNB2, PLXNB3, PLXNC1, PMEPA1, PMPCB, PNISR, PNKD, PNMT, PNN, PNO1, PNP, PNPLA2, PNPLA6, PNPLA7, PNPO, PNRC1, PNRC1-DT, PNRC2, POC1B-GALNT4, PODNL1, POFUT3, POGLUT2,
POGZ, POLA2, POLD2, POLD4, POLDIP2, POLDIP3, POLE3, POLE4, POLG, POLG-DT, POLM, POLQ, POLR1C, POLR1G, POLR1H, POLR1HASP, POLR2B, POLR2H, POLR2I, POLR2J4, POLR2K, POLR2M, POLR3A, POLR3B, POLR3C,
POM121, POM121C, POP5, POP7, POU2F3, PPARD, PPCDC, PPFIA1, PPFIBP2, PPIA, PPIH, PPIL1, PPIL3, PPIP5K2, PPM1A, PPM1B, PPM1F, PPM1J, PPM1K, PPM1K-DT, PPOX, PPP1R10, PPP1R11, PPP1R12A, PPP1R12C,
PPP1R13L, PPP1R14B, PPP1R14B-AS1, PPP1R15B, PPP1R18, PPP1R35, PPP1R37, PPP1R3D, PPP1R3E, PPP1R7, PPP1R8, PPP2R1A, PPP2R2C, PPP2R5A, PPP2R5B, PPP2R5C, PPP2R5D, PPP2R5E, PPP4R3A, PPP5D1P, PPP6C, PPP6R1, PPT2, PPT2-EGFL8, PPTC7,
PRADC1, PRAF2, PRCC, PRCD, PRCP, PRDM10, PRDM11, PRDM16, PRDM16-DT, PRDM2, PRDM6-AS1, PRDM8, PRDX2, PRDX5, PRECSIT, PRELID2, PREPL, PREX1, PRICKLE2-AS3, PRICKLE3, PRIM2, PRKAB1, PRKACA, PRKAG2, PRKAR2A-AS1,
PRKCE, PRKCH, PRKCSH, PRKDC, PRKG2-AS1, PRKRIP1, PRLR, PRMT5, PRMT5-DT, PRMT9, PRNP, PROCR, PRORP, PROS1, PROSER3, PRP4K, PRPF18, PRPF31, PRPF38A, PRPF4, PRPF40A, PRPF6, PRPF8, PRPS1, PRPSAP1,
PRR3, PRR5L, PRR7, PRRC2A, PRRG2, PRRT1, PRRT2, PRRT3-AS1, PRSS12, PRSS3, PRUNE1, PSAT1, PSCA, PSD, PSD2-AS1, PSEN1, PSEN2, PSMA1, PSMA3, PSMA3-AS1, PSMA6, PSMA7, PSMB1, PSMB3, PSMB5,
PSMB7, PSMB8, PSMB9, PSMC2, PSMC3IP, PSMC4, PSMD1, PSMD14, PSMD14-DT, PSMD2, PSMD6, PSMD7, PSMD7-DT, PSMD9, PSME4, PSMF1, PSMG1, PSMG3, PSMG3-AS1, PSORS1C1, PSPH, PSTPIP2, PTBP1, PTBP3, PTCD2,
PTCH1, PTDSS2, PTEN, PTGES2, PTGES2-DT, PTGR1, PTGR2, PTGS2, PTK2, PTK6, PTK7, PTMA, PTOV1, PTP4A1, PTPA, PTPDC1, PTPN1, PTPN11, PTPN13, PTPN14, PTPN18, PTPN21, PTPN22, PTPRA, PTPRF,
PTPRG, PTPRH, PTPRK, PTPRM, PTPRS, PTRH1, PTS, PTTG1, PUM1, PUM2, PURB, PUS1, PUS3, PVT1, PWP1, PWWP2A, PXDC1, PXMP4, PXN, PXN-AS1, PXT1, PXYLP1, PYCR1, PYCR2, PYGL,
PYM1, PYROXD2, QKI, QNG1, QPCTL, QRICH1, QRSL1, QSER1, QTGAL, QTRT1, R3HCC1, RAB10, RAB11A, RAB11B, RAB11B-AS1, RAB11FIP3, RAB11FIP5, RAB13, RAB14, RAB17-DT, RAB1A, RAB1B, RAB21, RAB23, RAB27B,
RAB29, RAB2B, RAB30, RAB30-DT, RAB31, RAB33B, RAB33B-AS1, RAB34, RAB35, RAB37, RAB3A, RAB3D, RAB3GAP2, RAB3IL1, RAB40B, RAB5IF, RAB6A, RAB7A, RAB8A, RABAC1, RABGGTA, RABGGTB, RAC1, RACGAP1, RACK1,
RAD1, RAD18, RAD51, RAD51-AS1, RAD51B, RAD51C, RAD52, RAD54B, RAD9A, RAD9B, RAE1, RAET1E, RAF1, RAI1, RAI14, RALGAPA1, RALGAPB, RAMP1, RANBP1, RANBP9, RAP1A, RAP1GAP2-AS1, RAP2B, RAP2C, RAPGEF2,
RAPGEF3, RAPGEF6, RAPH1, RARA, RARS1, RARS2, RASA2, RASAL2, RASAL2-AS1, RASGEF1B, RASGEF1C, RASGRP3, RASL10A, RASSF1, RASSF1-AS1, RASSF10, RASSF4, RB1, RB1-DT, RBBP4, RBBP5, RBBP6, RBBP8, RBFA, RBKS,
RBM12, RBM12B, RBM12B-DT, RBM14, RBM14-RBM4, RBM15, RBM15B, RBM17, RBM18, RBM25, RBM26, RBM26-AS1, RBM27, RBM27-POU4F3, RBM28, RBM3, RBM4, RBM42, RBM48, RBM5, RBM6, RBM7, RBM8A, RBMS3, RBMS3-AS3,
RBMXL1, RBPJ, RC3H2, RCAN1, RCAN2, RCC1, RCHY1, RCOR3, RDH10-AS1, RDH11, RDH13, RDH14, RDH5, RDUR, RECQL, RECQL5, REEP3, REEP4, REG4, RELT, REPIN1, REPS1, RERE, RESF1, RETSAT,
REV1, REV3L, REX1BD, REXO1, REXO2, REXO4, RF02164, RFC2, RFC4, RFC5, RFFL, RFK, RFTN1, RFWD3, RFX1, RFX2, RFX3, RFX5, RFXANK, RGL1, RGL2, RGS10, RGS14, RGS19, RGS20,
RGS3, RGS4, RGS5, RGS9, RGS9BP, RHCE, RHEB, RHOA, RHOB, RHOBTB1, RHOBTB3, RHOC, RHOF, RHOG, RHOJ, RHOQ, RHOT1, RIC8A, RIGI, RILP, RILPL1, RILPL2, RIMOC1, RIN1, RIN2,
RING1, RINT1, RIOK1, RIOK3, RIOX1, RIPK1, RIPK4, RITA1, RLF, RLIG1, RMC1, RMI1, RN7SK, RN7SKP11, RN7SKP114, RN7SKP132, RN7SKP192, RN7SKP193, RN7SL1, RN7SL2, RN7SL30P, RN7SL346P, RN7SL418P, RN7SL444P, RN7SL454P,
RN7SL521P, RN7SL525P, RN7SL672P, RN7SL688P, RN7SL738P, RN7SL774P, RNA5S17, RNA5SP155, RNA5SP21, RNA5SP283, RNA5SP323, RNA5SP531, RNASE4, RNASEH2A, RNASEH2C, RND2, RND3, RNF11, RNF113A, RNF115, RNF121, RNF128, RNF13, RNF135, RNF141,
RNF145, RNF150, RNF166, RNF187, RNF19A, RNF20, RNF213-AS1, RNF214, RNF216, RNF216P1, RNF224, RNF26, RNF34, RNF38, RNF40, RNF41, RNF44, RNF5, RNF6, RNF7, RNF8, RNFT1, RNFT1-DT, RNFT2, RNMT,
RNPEP, RNU11, RNU2-17P, RNU2-37P, RNU2-63P, RNU4-1, RNU4-41P, RNU4-73P, RNU5A-8P, RNU6-1, RNU6-1106P, RNU6-1160P, RNU6-2, RNU6-263P, RNU6-316P, RNU6-369P, RNU6-411P, RNU6-563P, RNU6-728P, RNU6-821P, RNU6-863P, RNU6-92P, RNU6-951P, RNU6-993P, RNU6ATAC32P,
RNU7-195P, RNU7-27P, RNVU1-15, RNVU1-21, RNVU1-27, RNVU1-28, RNVU1-3, RNVU1-4, RNVU1-6, RNY1, RNY3, RNY4, RO60, ROBO3, ROBO4, ROCK2, ROR1, RPA1, RPA2, RPA3, RPAP2, RPF1, RPL10A, RPL11, RPL13P5,
RPL14, RPL15, RPL17, RPL17-C18orf32, RPL18, RPL18A, RPL19, RPL21P18, RPL22, RPL22L1, RPL23, RPL23AP79, RPL26, RPL26L1, RPL26L1-AS1, RPL27, RPL27A, RPL28, RPL29, RPL3, RPL30, RPL31, RPL31P25, RPL35A, RPL36,
RPL36A, RPL36A-HNRNPH2, RPL36AL, RPL37, RPL37A, RPL37A-DT, RPL38, RPL39L, RPL4, RPL5, RPL5P28, RPL6, RPL7A, RPL7L1, RPL7P30, RPL9, RPLP0, RPLP2, RPN2, RPP14, RPP40, RPRD1B, RPS10, RPS10-NUDT3, RPS14,
RPS15, RPS17, RPS18, RPS19, RPS2, RPS20, RPS21, RPS21-DT, RPS24, RPS25, RPS26, RPS27, RPS28, RPS29, RPS3, RPS3A, RPS4X, RPS5, RPS5P5, RPS6, RPS6KA4, RPS6KA5, RPS6KB1, RPS6KB2, RPS7,
RPS8, RPS8P1, RPS9, RPSA, RPSAP31, RPUSD4, RRAS, RRAS2, RRBP1, RRM1, RRM2, RRM2B, RRP1, RRP12, RRP15, RRP36, RRP9, RRS1, RRS1-DT, RSAD1, RSBN1, RSL24D1, RSPH3, RSRC2, RSU1,
RTCA, RTEL1, RTEL1-TNFRSF6B, RTKN, RTL10, RTL9, RTN2, RTN3, RTN4, RTN4IP1, RTN4RL1, RTRAF, RTTN, RUBCN, RUBCNL, RUFY1, RUMY1, RUNDC3B, RUSC1, RUSC1-AS1, RUSC2, RUVBL1-AS1, RWDD1, RXRB, S100A1,
S100A10, S100A11, S100A13, S100A14, S100A16, S100A2, S100A3, S100A4, S100A5, S100PBP, S1PR5, SAAL1, SAC3D1, SACK1A, SACK1G, SACM1L, SAE1, SALL4, SAMD10, SAMD13, SAMD4A, SAMD4B, SAMD5, SAMM50, SAMMSON,
SAP30BP, SAP30L, SAP30L-AS1, SAPCD2, SAR1A, SAR1B, SARAF, SARS2, SART1, SART3, SASS6, SAV1, SAXO5, SAYSD1, SBDS, SBDSP1, SBNO2, SC5D, SCAANT1, SCAF1, SCAMP1, SCAMP1-AS1, SCAMP3, SCAMP4, SCAND1,
SCAP, SCARF1, SCARNA16, SCARNA2, SCAT8, SCD, SCD5, SCFD1, SCG5, SCIRT, SCLT1, SCML1, SCN1B, SCN4B, SCN5A, SCNN1A, SCNN1B, SCNN1D, SCO1, SCO2, SCOC, SCP2, SCRN2, SCYL3, SDAD1P1,
SDC2, SDCBP2-AS1, SDCCAG8, SDE2, SDF2L1, SDHAF1, SDHAF4, SDHAP2, SDHC, SDK2, SDR39U1, SDSL, SEC11A, SEC14L1, SEC14L2, SEC1P, SEC22B, SEC22C, SEC23A, SEC23IP, SEC24B, SEC24B-AS1, SEC24D, SEC31A, SEC61B,
SEC61G, SEC61G-DT, SEC62, SECISBP2, SECTM1, SEL1L2, SELENOF, SELENOH, SELENOI, SELENOK, SELENOM, SEMA3B, SEMA4B, SEMA4C, SEMA4F, SEMA6A, SEMA6C, SENP3, SEPSECS, SEPTIN10, SEPTIN11, SEPTIN4-AS1, SEPTIN7, SEPTIN7-DT, SEPTIN7P1,
SEPTIN7P13, SEPTIN7P2, SEPTIN8, SEPTIN9, SERBP1, SERF2, SERPINB1, SERPINB6, SERPINB8, SERPINH1, SERPINI1, SERTAD1, SERTAD2, SERTAD3, SERTAD3-AS1, SESN1, SESN2, SESN3, SETD4, SETD6, SETDB1, SETDB2, SETX, SF3A2, SF3A3,
SF3B6, SFMBT2, SFN, SFT2D1, SFT2D3, SFTA1P, SFXN5, SGCE, SGK3, SGMS1, SGMS2, SGO1, SGPP1, SGSM2, SGSM3, SGTA, SH2B1, SH2B3, SH2D5, SH2D6, SH3BP1, SH3BP4, SH3D19, SH3GL1, SH3GLB1,
SH3PXD2A-AS1, SH3PXD2B, SH3RF2, SH3TC1, SH3TC2, SH3TC2-DT, SHANK2, SHARPIN, SHB, SHC1, SHC3, SHF, SHISA4, SHISA9, SHOC1, SHOC2, SHPK, SHQ1, SHROOM2, SIAE, SIDT2, SIKE1, SIN3B, SIPA1, SIPA1L1-AS1,
SIPA1L3, SIRAL1, SIRAL2, SIRT2, SIRT4, SIRT5, SIRT6, SIRT7, SIVA1, SIX2, SIX5, SKAP2, SKIC2, SKIC3, SKIL, SLBP, SLC11A2, SLC12A4, SLC12A8, SLC12A9, SLC16A3, SLC16A5, SLC16A6, SLC17A5, SLC17A9,
SLC19A2, SLC1A4, SLC1A5, SLC22A31, SLC22A4, SLC24A1, SLC25A10, SLC25A20, SLC25A22, SLC25A23, SLC25A24, SLC25A25, SLC25A27, SLC25A28, SLC25A3, SLC25A37, SLC25A39, SLC25A45, SLC25A51, SLC26A11, SLC27A1, SLC27A5, SLC2A4, SLC2A4RG, SLC2A8,
SLC30A1, SLC30A5, SLC30A6, SLC30A6-DT, SLC30A9, SLC33A1, SLC33A2, SLC35A3, SLC35A4, SLC35B1, SLC35E1, SLC35E4, SLC35F2, SLC35G2, SLC36A1, SLC36A4, SLC37A1, SLC37A2, SLC37A4, SLC38A2, SLC38A4-AS1, SLC38A6, SLC38A9, SLC39A1, SLC39A10,
SLC39A3, SLC39A6, SLC39A7, SLC39A8, SLC39A9, SLC3A2, SLC41A2, SLC43A1, SLC43A2, SLC43A3, SLC44A1, SLC45A3, SLC46A3, SLC47A1, SLC48A1, SLC49A3, SLC4A1AP, SLC4A5, SLC50A1, SLC52A2, SLC5A3, SLC67A1, SLC75A1, SLC7A11, SLC7A6,
SLC7A7, SLC8A3, SLC9A1, SLC9A3-OT1, SLC9A6, SLC9D1, SLCO4A1, SLCO4A1-AS1, SLEAR, SLF2, SLFN12, SLIT2, SLK, SLMAP, SLU7, SLX4IP, SLX9, SMAD2, SMAD3, SMAD3-AS1, SMAD5, SMAD6, SMAD7, SMAGP, SMARCA2,
SMARCA4, SMARCA5, SMARCC2, SMARCD2, SMARCD3, SMC2, SMC3, SMC5, SMG1P3, SMG5, SMG6, SMG8, SMIM12, SMIM13, SMIM26, SMIM30, SMIM36, SMIM5, SMIM7, SMNDC1, SMTN, SMYD4, SMYD5, SNAI3-AS1, SNAP47,
SNAPC1, SNAPC2, SNCG, SNHG1, SNHG10, SNHG11, SNHG12, SNHG15, SNHG16, SNHG17, SNHG19, SNHG20, SNHG25, SNHG29, SNHG3, SNHG31, SNHG33, SNHG5, SNHG7, SNORA13, SNORA16A, SNORA21, SNORA50C, SNORA57, SNORA78,
SNORC, SNORD104, SNORD118, SNORD12C, SNORD13, SNORD15A, SNORD25, SNORD26, SNORD43, SNORD45C, SNORD46, SNORD54, SNORD55, SNORD58B, SNORD59A, SNORD60, SNORD84, SNRNP35, SNRNP40, SNRNP48, SNRNP70, SNRPA, SNRPB, SNRPC, SNRPD1,
SNRPD2, SNRPD3, SNRPF, SNRPF-DT, SNRPG, SNX11, SNX12, SNX13, SNX15, SNX16, SNX17, SNX19, SNX25P1, SNX3, SNX5, SNX8, SOAT1, SOCS2, SOCS5, SOD1, SOD2, SON, SORBS1, SORBS3, SOS1,
SOS2, SOWAHC, SOX12, SOX13, SOX6, SOX9, SOX9-AS1, SP140, SP5, SPA17, SPAG1, SPAG4, SPAG5, SPAG7, SPANXB1, SPART, SPART-AS1, SPAST, SPATA1, SPATA12, SPATA13, SPATA18, SPATA2, SPATA20, SPATA33,
SPATA41, SPATC1L, SPATS2, SPC24, SPCS2, SPCS3, SPCS3-AS1, SPDEF, SPHK1, SPHK2, SPIN2B, SPINT2, SPNS1, SPNS3, SPOCK3, SPOP, SPOUT1, SPRED1, SPRED2, SPRING1, SPRY1, SPRY2, SPRY4, SPRYD3, SPTBN1,
SPTBN4, SPTBN5, SPTLC1, SPTLC2, SQSTM1, SRA1, SRC, SRD5A3, SREBF1, SREBF2, SREK1, SRF, SRFBP1, SRGAP2, SRGAP3, SRP54, SRP68, SRP72, SRPX2, SRRM1, SRRT, SRSF1, SRSF3, SRSF6, SRSF7,
SRSF8, SRSF9, SS18, SSBP2, SSBP3, SSBP4, SSC5D, SSR1, SSR1P2, SSR2, SSR4P1, SSRP1, SSX2IP, ST3GAL1, ST3GAL3, ST3GAL5, ST6GAL1, ST6GALNAC6, STAB1, STAC, STAG2, STAMBP, STAP2, STARD10, STARD13,
STARD3NL, STARD4, STARD7, STARD9, STAT1, STAT3, STAT5B, STAU1, STC2, STEAP2, STEAP2-AS1, STIM2, STIMATE, STIMATE-MUSTN1, STIP1, STK25, STK40, STKLD1, STMN3, STOML2, STOX1, STPG1, STPG4, STRA6, STRN3,
STRN4, STT3A, STT3A-AS1, STT3B, STUM, STX10, STX16, STX16-NPEPL1, STX18, STX18-AS1, STX1A, STX3, STX6, STX8, STXBP1, STXBP3, SUB1, SUCLG1, SUDS3, SUGCT, SUGP1, SUGT1P3, SULF2, SULT6B1, SUN1,
SUN2, SUN3, SUPT16H, SUPT4H1, SUPT7L, SURF4, SUSD1, SUSD4, SUSD5, SVIL, SWSAP1, SWT1, SYCE2, SYCP2L, SYMPK, SYN3, SYNE2, SYNGAP1, SYNGR4, SYNJ1, SYNJ2, SYNPO2, SYPL1, SYT1, SYT12,
SYT17, SYT7, SYT8, SYTL2, SYVN1, SZRD1, TACC2, TACC3, TACO1, TADA3, TAF10, TAF12, TAF13, TAF15, TAF1A, TAF1A-AS1, TAF1D, TAF4B, TAF6L, TAGAP-AS1, TAGLN2, TAMM41, TANC1, TANGO2, TANK,
TAP1, TAP2, TARBP2, TARS1, TARS2, TAT-AS1, TATDN3, TAX1BP1, TBC1D12, TBC1D17, TBC1D19, TBC1D2, TBC1D20, TBC1D22B, TBC1D30, TBC1D5, TBC1D9, TBCB, TBCC, TBCCD1, TBCD, TBCEL, TBCK, TBL1X, TBL1XR1,
TBP, TBPL1, TBX2, TBX6, TCEA2, TCERG1, TCF19, TCF3, TCF7L1, TCHP, TCOF1, TCP11, TCP11L2, TCTA, TCTN1, TCTN2, TCTN3, TDG, TDP1, TDRD7, TDRKH, TDRKH-AS1, TEAD1, TEAD4, TECPR2,
TEDC1, TEFM, Telomerase-vert, TENT2, TENT4A, TENT5A, TENT5B, TENT5C, TENT5C-DT, TEP1, TERC, TERF2, TEX14, TEX2, TEX22, TEX264, TEX38, TEX41, TEX48, TFAP2A, TFAP2C, TFB2M, TFDP1, TFDP2, TFE3,
TFEB, TFG, TFPI2, TFPT, TG, TGFB1, TGFB1I1, TGFBI, TGFBR2, TGFBR3L, TGIF1, TGIF2, TGILR, TGM2, THADA, THAP2, THAP6, THAP7, THAP7-AS1, THAP8, THAP9, THAP9-AS1, THEM4, THEM6, THNSL1,
THOC2, THTPA, THUMPD3, THYN1, TIA1, TIAL1, TICAM2, TICRR, TIGD4, TIMM10, TIMM17A, TIMM22, TIMM29, TIMM44, TIMM50, TIMM9, TIMP1, TINAGL1, TIPARP, TIPIN, TJP2, TKFC, TKT, TLCD1, TLCD2,
TLCD3B, TLE3, TLE6, TLK2, TLR3, TLR4, TM2D1, TM4SF1, TM4SF1-AS1, TM4SF19, TM4SF19-AS1, TM4SF4, TM7SF2, TM9SF3, TMA16, TMA7, TMBIM1, TMBIM4, TMC4, TMCC2, TMCC3, TMCO2, TMED1, TMED2, TMED7,
TMED7-TICAM2, TMEM102, TMEM106B, TMEM120B, TMEM126A, TMEM126B, TMEM127, TMEM128, TMEM135, TMEM138, TMEM143, TMEM144, TMEM14B, TMEM14B-DT, TMEM14C, TMEM154, TMEM160, TMEM161A, TMEM167B, TMEM167B-DT, TMEM17, TMEM170A, TMEM170B, TMEM178B, TMEM179B,
TMEM183A, TMEM184B, TMEM184C, TMEM192, TMEM198, TMEM200B, TMEM205, TMEM217, TMEM222, TMEM229B, TMEM230, TMEM234, TMEM242, TMEM245, TMEM248, TMEM256, TMEM259, TMEM260, TMEM267, TMEM30A-DT, TMEM38A, TMEM41A, TMEM41B, TMEM44, TMEM50B,
TMEM51, TMEM51-AS1, TMEM53, TMEM63A, TMEM64, TMEM65, TMEM67, TMEM71, TMEM79, TMEM91, TMEM94, TMEM97, TMEM9B, TMF1, TMIGD3, TMOD2, TMOD3, TMPO, TMPO-AS1, TMPOP2, TMPPE, TMPRSS9, TMSB10, TMSB4X, TMTC2,
TMTC3, TMX1, TMX2, TMX2-CTNND1, TNFAIP1, TNFAIP3, TNFRSF10A, TNFRSF10A-DT, TNFRSF10B-AS1, TNFRSF21, TNIP1, TNIP2, TNK2, TNNT1, TNPO1, TNPO2, TNRC6C, TNS2, TNS3, TNXB, TOB1, TOB1-AS1, TOB2, TOGARAM1, TOM1L2,
TOMM34, TOMM40, TOMM5, TOMM6, TOMM7, TOMM70, TOP2A, TOP2B, TOP3B, TOR1A, TOR1AIP1, TOR1AIP2, TOR1B, TOR2A, TOR4A, TOX4, TP53, TP53I13, TP53I3, TP53RK, TP53TG5, TPCN1, TPD52L1, TPGS1, TPGS2,
TPI1, TPM1, TPM3, TPM4, TPP2, TPR, TPRG1, TPRKB, TPRN, TPST1, TPST2, TPX2, TRA2B, TRAC, TRAF2, TRAF3, TRAF3IP2, TRAF3IP2-AS1, TRAF4, TRAF7, TRAFD1, TRAJ7, TRAM2, TRAM2-AS1, TRAP1,
TRAPPC10, TRAPPC2B, TRAPPC3, TRAPPC4, TRAPPC5, TRAPPC8, TRAPPC9, TRBV12-2, TRBV13, TRBV30, TRD-AS1, TRDMT1, TRERF1, TREX1, TRIAP1, TRIB1, TRIB2, TRIB3, TRIM14, TRIM2, TRIM26, TRIM28, TRIM34, TRIM37, TRIM38,
TRIM41, TRIM45, TRIM46, TRIM47, TRIM5, TRIM52, TRIM6, TRIM6-TRIM34, TRIM65, TRIM69, TRIM71, TRIOBP, TRIP10, TRIP12, TRIP4, TRIP6, TRMT1, TRMT112, TRMT13, TRMT1L, TRMT2A, TRMT5, TRMT61A, TRMT61B, TRNAU1AP,
TRPC4AP, TRPV2, TRPV3, TRUB1, TRUB2, TSACC, TSC22D1, TSEN15, TSEN2, TSEN54, TSGA10, TSKU, TSKU-AS1, TSLIG1, TSLIG3B, TSLIG3C, TSNAX, TSNAX-DISC1, TSNAX-DT, TSPAN1, TSPAN10, TSPAN14, TSPAN19, TSPAN4, TSPAN5,
TSPAN6, TSR1, TSSC4, TSSK6, TSTD2, TSTD3, TTC1, TTC13, TTC16, TTC19, TTC21A, TTC24, TTC32, TTC33, TTC39A, TTC39C-AS1, TTC4, TTC6, TTC7A, TTC7B, TTC9, TTC9-DT, TTF2, TTI1, TTI2,
TTK, TTLL1, TTLL11, TTLL4, TTLL5, TTLL9, TUBA1A, TUBA1C, TUBB2A, TUBB3, TUBB4B, TUBB8, TUBD1, TUBGCP3, TUBGCP5, TUBGCP6, TUFT1, TUSC2, TUT1, TVP23B, TWF2-DT, TXK, TXLNA, TXNDC11, TXNDC12,
TXNDC15, TXNDC17, TXNDC9, TXNIP, TXNRD1, TXNRD1-AS1, TXNRD2, TYK2, TYMS, TYSND1, TYW1, U2AF2, UACA, UBA52, UBA6, UBA6-DT, UBALD1, UBALD2, UBAP1, UBAP2, UBAP2L, UBASH3B, UBB, UBE2B, UBE2C,
UBE2D3, UBE2E1, UBE2E3, UBE2F, UBE2F-SCLY, UBE2I, UBE2L6, UBE2M, UBE2N, UBE2Q1, UBE2R2, UBE2S, UBE2T, UBE2V1P4, UBE3C, UBFD1, UBL5, UBQLN4, UBR2, UBR5, UBR7, UBTD2, UBTF, UBXN1, UBXN2A,
UBXN6, UBXN7, UCHL5, UCK2, UCKL1, UCN2, UEVLD, UFC1, UGDH, UGDH-AS1, UGP2, UIMC1, ULBP2, ULK4, UMAD1, UNC119, UNC13B, UNC13D, UNC5C, UNC79, UNKL, UPF1, UPP1, UQCC1, UQCC2,
UQCC5, UQCC6, UQCRBP2, UQCRH, UQCRQ, URAHP, URB1, UROD, USE1, USF2, USHBP1, USP2, USP2-AS1, USP22, USP25, USP28, USP3, USP3-AS1, USP30, USP37, USP38, USP38-DT, USP39, USP4, USP40,
USP42, USP49, USP53, USP54, USP6NL, USP9X, USPL1, UTP11, UTP18, UTP23, UTP25, UTP3, UVSSA, VAMP4, VAPA, VARS1, VARS2, VASH2, VASP, Vault-3, VAV2, VAV3, VCL, VCP, VCPKMT,
VDAC1, VDAC2, VEGFA, VEZF1, VGLL4, VHL, VIM, VIPR1, VIRMA, VIRMA-DT, VKORC1, VLDLR, VLDLR-AS1, VMA12, VMP1, VPS16, VPS25, VPS26B, VPS26C, VPS29, VPS33A, VPS36, VPS37B, VPS45, VPS51,
VPS52, VPS53, VPS72, VPS8, VPS9D1, VRTN, VSIG10, VSTM2L, VTA1, VTRNA1-1, VTRNA1-2, VTRNA2-1, VWA5B2, VWA7, WARS1, WARS2, WARS2-AS1, WASF1, WASF2, WBP1, WBP2, WDCP, WDFY3, WDFY3-AS2, WDPCP,
WDR1, WDR25, WDR27, WDR31, WDR35, WDR35-DT, WDR37, WDR43, WDR53, WDR62, WDR70, WDR75, WDR77, WDR82, WDR83, WDR83OS, WDR87, WDR89, WDR93, WHAMM, WHR1, WIPF2, WNK4, WNT1, WNT11,
WNT2B, WNT5A, WNT5A-AS1, WRAP53, WSB2, WTAP, WWC2, WWC3, WWOX, XAB2, XBP1, XDH, XKR9, XNDC1N, XPC, XPNPEP1, XPO1, XPO6, XPOT, XPOTP1, XPR1, XRCC3, XRN1, XRRA1, XYLB,
YAE1, YAE1-DT, YAP1, YARS1, YBEY, YBX1, YES1, YIF1A, YIPF2, YIPF3, YIPF4, YIPF7, YJU2, YJU2B, YKT6, YLPM1, YME1L1, YOD1, YPEL2, YPEL5, YTHDC2, YTHDF2, YWHAB, YWHAE, YWHAQ,
YWHAZ, YY1, Y_RNA, Z82244.2, Z93930.2, Z95114.4, Z97198.1, Z98752.4, Z99572.1, Z99943.1, ZBED11, ZBED8, ZBTB1, ZBTB10, ZBTB11, ZBTB16, ZBTB17, ZBTB20, ZBTB25, ZBTB26, ZBTB35, ZBTB37, ZBTB38, ZBTB4, ZBTB40,
ZBTB41, ZBTB42, ZBTB44, ZBTB44-DT, ZBTB45, ZBTB46, ZBTB47, ZBTB5, ZBTB7A, ZBTB8A, ZC2HC1C, ZC3H10, ZC3H15, ZC3H4, ZC3H7B, ZC3HAV1, ZCCHC17, ZCCHC2, ZCCHC24, ZCCHC7, ZCWPW2, ZDHHC14, ZDHHC16, ZDHHC22, ZDHHC24,
ZER1, ZFAND3, ZFAND3-DT, ZFAND4, ZFAND5, ZFAND6, ZFAS1, ZFAT, ZFC3H1, ZFHX2, ZFP1, ZFP36L1, ZFP64, ZFPM2, ZFTRAF1, ZFYVE16, ZFYVE21, ZFYVE27, ZGRF1, ZHX1, ZHX1-C8orf76, ZKSCAN3, ZKSCAN4, ZMIZ1, ZMIZ1-AS1,
ZMPSTE24, ZMYM1, ZMYM3, ZMYM6, ZMYND11, ZMYND19, ZMYND8, ZNF101, ZNF106, ZNF112, ZNF114, ZNF121, ZNF133, ZNF134, ZNF136, ZNF141, ZNF142, ZNF143, ZNF143-AS1, ZNF146, ZNF148, ZNF16, ZNF160, ZNF165, ZNF169,
ZNF174, ZNF175, ZNF18, ZNF180, ZNF181, ZNF184, ZNF189, ZNF19, ZNF195, ZNF20, ZNF205, ZNF207, ZNF212, ZNF213-AS1, ZNF217, ZNF219, ZNF221, ZNF222, ZNF226, ZNF227, ZNF23, ZNF230, ZNF230-DT, ZNF232, ZNF232-AS1,
ZNF234, ZNF239, ZNF24, ZNF248, ZNF25, ZNF25-DT, ZNF250, ZNF251, ZNF252P, ZNF252P-AS1, ZNF253, ZNF254, ZNF260, ZNF263, ZNF274, ZNF276, ZNF276-AS1, ZNF28, ZNF280C, ZNF282, ZNF284, ZNF286A, ZNF3, ZNF311, ZNF318,
ZNF321P, ZNF322, ZNF324, ZNF324B, ZNF333, ZNF337, ZNF337-AS1, ZNF33A, ZNF33B, ZNF34, ZNF343, ZNF350, ZNF354B, ZNF362, ZNF37A, ZNF37BP, ZNF384, ZNF385A, ZNF391, ZNF395, ZNF397, ZNF398, ZNF41, ZNF410, ZNF416,
ZNF425, ZNF429, ZNF430, ZNF431, ZNF432, ZNF433, ZNF433-AS1, ZNF439, ZNF44, ZNF440, ZNF442, ZNF443, ZNF449, ZNF451, ZNF460, ZNF460-AS1, ZNF468, ZNF474, ZNF474-AS1, ZNF475, ZNF484, ZNF485, ZNF487, ZNF490, ZNF491,
ZNF496, ZNF500, ZNF501, ZNF502, ZNF503, ZNF503-AS2, ZNF506, ZNF512, ZNF512B, ZNF519, ZNF521, ZNF524, ZNF526, ZNF527, ZNF529, ZNF529-AS1, ZNF530, ZNF543, ZNF544, ZNF546, ZNF547, ZNF549, ZNF552, ZNF555, ZNF558,
ZNF559, ZNF559-ZNF177, ZNF561, ZNF563, ZNF564, ZNF565, ZNF566, ZNF566-AS1, ZNF568, ZNF569, ZNF57, ZNF570, ZNF574, ZNF579, ZNF580, ZNF581, ZNF585A, ZNF585B, ZNF587B, ZNF592, ZNF594, ZNF594-DT, ZNF598, ZNF608, ZNF609,
ZNF611, ZNF613, ZNF614, ZNF615, ZNF622, ZNF623, ZNF626, ZNF627, ZNF628, ZNF629, ZNF644, ZNF646, ZNF649, ZNF653, ZNF664, ZNF668, ZNF670, ZNF670-ZNF695, ZNF674, ZNF674-AS1, ZNF678, ZNF681, ZNF687, ZNF687-AS1, ZNF689,
ZNF69, ZNF691, ZNF691-DT, ZNF692, ZNF692-DT, ZNF697, ZNF7, ZNF703, ZNF704, ZNF708, ZNF709, ZNF714, ZNF717, ZNF721, ZNF738, ZNF740, ZNF749, ZNF75D, ZNF76, ZNF763, ZNF767P, ZNF77, ZNF774, ZNF775, ZNF780A,
ZNF782, ZNF783, ZNF791, ZNF792, ZNF799, ZNF8, ZNF8-DT, ZNF8-ERVK3-1, ZNF808, ZNF81, ZNF813, ZNF821, ZNF827, ZNF829, ZNF83, ZNF833P, ZNF837, ZNF839, ZNF860, ZNF862, ZNF878, ZNF892, ZNF91, ZNF93, ZNFX1,
ZNHIT2, ZNHIT3, ZNHIT6, ZNRF1, ZNRF2, ZRANB2, ZRANB2-DT, ZSCAN16-AS1, ZSCAN18, ZSCAN22, ZSCAN23, ZSCAN25, ZSCAN32, ZSCAN5A, ZSCAN5A-AS1, ZSCAN9, ZSWIM3, ZSWIM4, ZSWIM7, ZSWIM8, ZSWIM9, ZWILCH, ZZEF1

Factor: MBD3 (methyl-CpG binding domain protein 3)
